# lack of skin elasticity

Organism: Homo sapiens
Source: Harmonizome dataset HPO Gene-Disease Associations
Set type: phenotype
Association: gene-phenotype associations by mapping disease genes to disease phenotypes
Measurement: association by data aggregation

Genes (34):
TGFBR2 ABCA12 PDE11A PHGDH LBR SMAD3 HRAS PRKAR1A GNAS FBN1 TNXB ZMPSTE24 PDE8B CYP4F22 HDAC8 LMNA ATP6V0A2 SH3BP2 NIPAL4 TGM1 ADAMTSL2 COL3A1 TGFBR1 NTRK1 WRN
POLD1 PAH PSAT1 LIPN CUL4B GNPTAB ALOX12B ABCC6 AIP

Link: http://compbio.charite.de/hpoweb/showterm?id=HP:0100679
